# Circulating stem like cell, Peripheral blood, Oral Squamous Cell Carcinoma

Organism: Homo sapiens
Source: CellMarker 2.0
Tissue: Peripheral blood
Condition: Oral Squamous Cell Carcinoma

Marker genes (2):
- CD44v6: experiment (PMID 27865367)
- NANOG (Nanog homeobox): experiment (PMID 27865367)

Cell Ontology: CL:0000034
Papers: Circulating tumor stem like cells in oral squamous cell carcinoma: An unresolved paradox. Oral oncology 2016 (PMID 27865367)
